# WAY-309608

Organism: Homo sapiens
Source: Probes & Drugs

Targets (4):
- HSF1 (heat shock transcription factor 1): cellular pActivity 5.0
- NPSR1 (neuropeptide S receptor 1): biochemical pActivity 4.9
- RORC (RAR related orphan receptor C): biochemical pActivity 5.2
- MAPT (microtubule associated protein tau): biochemical pActivity 4.5
